# hydrogen peroxide metabolic process (GO:0042743)

Organism: Drosophila melanogaster
Source: FlyEnrichr library GO Biological Process 2018
Set type: genes annotated to a Gene Ontology biological process

Genes (12):
Prx3 Prx6c Prx5 CatB Prx2 Prx4 Prx6b CG12896 Cat Pxt Prx6a Prx1
